Set: ralbp1
Species: Homo sapiens
Database: Harmonizome dataset GeneRIF Biological Term Annotations
Description: ralA binding protein 1. RALBP1 plays a role in receptor-mediated endocytosis and is a downstream effector of the small GTP-binding protein RAL (see RALA; MIM 179550). Small G proteins, such as RAL, have GDP-bound inactive and GTP-bound active forms, which shift from the inactive to the active state through the action of RALGDS (MIM 601619), which in turn is activated by RAS (see HRAS; MIM 190020) (summary by Feig, 2003 [PubMed 12888294]).[supplied by OMIM, Nov 2010] (NCBI Entrez Gene Database, 10928)
Set type: biological term
Association: gene-biological term associations from literature-supported statements describing functions of genes
Measurement: association by literature curation

Genes (8):
EXOC2, RALA, HSF1, ABCG2, REPS1, RALBP1, REPS2, EXOC8
